Organism: Homo sapiens
Source: ChEA3 tissue library, all tissues
Content: genes co-expressed with the factor in samples of this tissue

Co-expressed genes (300):
TEKTIP1, CLCN7, ST3GAL4, MFSD12, DPP7, RAB5C, TBC1D16, AKT1, CORO1B, PFKL, GIPC1, PTPRU, RAB1B, SLC4A2, ADAM15, TMEM250, NELFB, ABCD1, INPPL1, CENPB, SF3A2, BSG, MAF1, DDX54, INTS1,
LONP1, CDK2, GNB2, GPAA1, ANAPC2, AKT1S1, OCA2, SMARCD2, CDC37, APH1A, ARFGAP1, PIEZO1, PTBP1, TRAF7, HSF1, PTPA, SLC25A10, U2AF2, CABLES1, TYR, NCLN, PLOD3, TAOK2, SLC2A4RG, SDF4,
ERF, LRFN4, SART1, FBXL6, CLUH, TMEM259, PRKCSH, MAZ, FLII, ZNF598, LMNA, LMF2, EEF1D, AMDHD2, IRAK1, MAP3K11, TELO2, TRIP6, KLF16, INCENP, GANAB, PES1, MOGS, SENP3, SCRIB,
RHOT2, RBM42, FASTK, NUCB1, SCAF1, HGS, CRTAP, NACC1, ADRM1, POLD1, ZNF768, RNH1, OGFR, TTYH3, GRINA, PPP1R14B, CAPN15, CPSF1, SLC38A10, DCAF15, RPUSD1, TMED9, INO80E, DYNC2I2, CAPNS1,
SOX10, SLC7A5, PLXNB2, PRPF19, CYC1, PTGES2, STRN4, STUB1, RPL8, VARS1, SLC25A6, PPP1R16A, RUSF1, FBXW5, DNM2, RALY, CDK16, CLPTM1, ATAD3A, CAPN1, SCYL1, PSMD3, TRABD, DUS1L, NDOR1,
TBC1D9B, TFAP2A, USP5, SH3GLB2, MAFK, AP1S1, MLANA, AP5Z1, BACE2, HNRNPUL1, KHSRP, SZRD1, GPS1, PCNX3, BLTP2, UBA1, GAS2L1, E2F1, POLRMT, SEPTIN9, MGAT4B, RAVER1, NME2, EIF3B, LRRC45,
CHTF18, PRELID1, CANT1, P4HB, PPP6R1, HDGF, SMG5, THOP1, FAM50A, RPS2P5, SLC27A4, H2AX, PTMS, REXO1, PRRC2A, RNF40, SYMPK, CHMP1A, LRRC59, CFL1, REPIN1, CHERP, SLC52A2, ARRDC1, MYO1C,
EEF2, EIF4G1, PIM3, PIK3R2, TAF1C, XAB2, PKN1, BAG6, HSPB1, ACADVL, ATXN2L, TMEM109, ERGIC1, NOC2L, ISOC2, UNC45A, UPF1, SLC39A7, THEM6, GAK, ATP13A1, TMEM129, TRIM28, ATP6AP1, PPP4C,
FBXL19, LGALS3BP, AUP1, ANKRD52, USF2, MAN1B1, EIF4H, VAT1, MAP2K2, DAPK3, LZTS2, BRAT1, NAGLU, LMNB2, SHARPIN, CLN6, TAF6, FBRS, UBTD1, VAC14, LMAN2, BTBD2, NPEPL1, NIBAN2, RPS6KA4,
TUFM, SSH3, MYBBP1A, WDR81, CEP170B, DHX37, SNRNP70, MRPL12, INF2, SRRT, CIZ1, SNRPA, FPGS, SLC25A1, FLOT1, CCDC124, MBD3, ATP6V0C, UBE2S, TSPO, CNOT3, MLPH, DCT, TWF2, HSPBP1,
HM13, ZNF205, ESRRA, POLR2E, GALNT2, AP3D1, AP2M1, AP1B1, PKM, KIT, HDAC10, UNC93B1, NHERF2, ZNF865, EMD, MEN1, LRRC14, RHOC, PLCB3, TSPAN4, GPX4, GIPC3, RAB35, UAP1L1, TKT,
NCOR2, PACSIN2, SRM, RAI1, MRPL4, PLP2, EIF5A, PTTG1IP, CD151, PPDPF, SPATA20, MTA1, MTA2, COMTD1, SBF1, VPS37C, GAA, POLD2, IMPDH1, MRPS34, FAAP100, HNRNPL, PKMYT1, CARM1, KDM5C

Transcription factor: HMG20B (high mobility group 20B)
